Organism: Homo sapiens
Source: KEA3, PhosphoSitePlus 2021 library
Content: substrates from PhosphoSitePlus

Substrates (1):
SOX9

Kinase: ADCK5 (aarF domain containing kinase 5)
